Gene-disease associations from all sources, text mining included, DisGeNET
Organism: Homo sapiens

Abnormal metacarpal morphology: COL11A2
Abnormal metaphyseal trabeculation: LIFR
Abnormal metaphyseal vascular invasion: TRPV4
Abnormal metatarsal morphology: SHOX
Abnormal middle ear reflexes: AIFM1
Abnormal mitochondrial shape: SLC25A3
Abnormal mitral valve morphology: BRAF, RIT1, RPS6KA3, WASHC5, CCDC22
Abnormal mitral valve physiology: ATP6, ATP8, COX1, COX2
Abnormal morphology of left ventricular trabeculae: FLNC
Abnormal morphology of right ventricular trabeculae: JUP
Abnormal morphology of the cerebellar cortex: POLG, TWNK
Abnormal morphology of the hippocampus: ZEB2
Abnormal morphology of the limbic system: FGFR2
Abnormal morphology of ulna: TBL1XR1
Abnormal motor evoked potentials: STUB1, SYNE1, SACS, GJC2
Abnormal motor nerve conduction velocity: GARS1, BSCL2, REEP1
Abnormal motor neuron morphology: SCP2
Abnormal multifocal electroretinogram: RP1L1
Abnormal muscle fiber dystrophin expression: DMD
Abnormal muscle fiber myotilin: MYOT
Abnormal muscle fiber protein expression: CAV3, GFER
Abnormal natural killer cell count: SP110, RAG1, RAG2
Abnormal natural killer cell morphology: GATA2, POMP
Abnormal natural killer cell physiology: STXBP2
Abnormal nerve conduction velocity: GJB1, IDUA, PRPS1, ATXN1, VCP
Abnormal nervous system electrophysiology: TPP1, CLN5, CLN6
Abnormal number of granulocyte precursors: SF3B1, TET2
Abnormal number of teeth: CREBBP, EP300, EDARADD
Abnormal ossification involving the femoral head and neck: FLNB, LBR, UFSP2
Abnormal palmar creases: SLURP1, KLHL7, ADAMTSL1, TANGO2, EBF3
Abnormal palmar dermatoglyphics: NAA10, SEMA3E, BCOR, CHD7, PORCN
Abnormal pancreatic duct morphology: CFTR, FLNB, PRSS1, SPINK1, CTRC
Abnormal parotid gland morphology: TCOF1
Abnormal pelvis bone morphology: FIG4, MBTPS2, VAC14, EHMT1
Abnormal pericardium morphology: EXT1, EXT2
Abnormal perifollicular morphology: LRP1
Abnormal peripheral myelination: ERCC6, DHH
Abnormal peripheral nervous system morphology: ATP7A, FLNC, TBL1XR1, FGD4
Abnormal peristalsis: CLMP
Abnormal pigmentation of the oral mucosa: STK11
